PMC6498542-12865 2019 292 MOESM8 ESM.txt--PITX3 PITX3
Homo sapiens, Enrichr library Rummagene transcription factors

Study: PMC6498542
Set type: gene sets mined from supplementary tables of open-access papers
Resource: https://rummagene.com/

Genes (15):
- R3HCC1 (R3H domain and coiled-coil containing 1)
- TINF2 (TERF1 interacting nuclear factor 2)
- C1QTNF6 (C1q and TNF related 6)
- INO80 (INO80 complex ATPase subunit)
- BUB1B-PAK6 (BUB1B-PAK6 readthrough)
- SPACA9 (sperm acrosome associated 9)
- CHST14 (carbohydrate sulfotransferase 14)
- SPDYE4 (speedy/RINGO cell cycle regulator family member E4)
- PAK6 (p21 (RAC1) activated kinase 6)
- ZNF469 (zinc finger protein 469)
- ERCC5 (ERCC excision repair 5, endonuclease)
- FOSB (FosB proto-oncogene, AP-1 transcription factor subunit)
- SMAGP (small cell adhesion glycoprotein)
- TMOD3 (tropomodulin 3)
- NME3 (NME/NM23 nucleoside diphosphate kinase 3)
